# CHEMBL113419

Organism: Homo sapiens
Source: DSigDB
Evidence: Therapeutic Target Database

Inhibitor (4):
- CYP3A4 (cytochrome P450 family 3 subfamily A member 4)
- MAPK11 (mitogen-activated protein kinase 11)
- MAPK12 (mitogen-activated protein kinase 12)
- MAPK14 (mitogen-activated protein kinase 14)
